heparosan-N-sulfate-glucuronate 5-epimerase activity
Danio rerio, Gene Ontology annotations

Catalysis of the reaction: (heparosan-N-sulfate)(n) = (heparan-N-sulfate)(n). Converts D-glucosyluronate residues to L-iduronate residues.

Identifier: GO:0047464
Synonyms: heparosan-N-sulphate-glucuronate 5-epimerase activity
Parent terms: is a racemase and epimerase activity, acting on carbohydrates and derivatives
Aspect: molecular function
Evidence codes: IBA biological aspect of ancestor; IDA direct assay; IEA electronic annotation

Genes annotated directly (1):
- glceb (glucuronic acid epimerase b): enables, IDA PMID:25568314; IEA; IBA
